# organism hypersensitive gamma irradiation

Organism: Caenorhabditis elegans
Source: WormBase phenotype annotations

Organisms respond to a lower dosage of gamma rays or a shorter exposure compared to control animals.

Genes whose perturbation gives this phenotype (7):
- cng-1 (Cyclic nucleotide-binding domain-containing protein): (RNAi) WBPaper00028953
- parg-2 (Poly(ADP-ribose) glycohydrolase 2): (RNAi) WBPaper00028953
- wrn-1 (ATP-dependent helicase wrn-1): (RNAi) WBPaper00024206
- parg-1 (Poly(ADP-ribose) glycohydrolase 1;poly(ADP-ribose) glycohydrolase): (RNAi) WBPaper00028953
- rfs-1 (RAD51-like protein 1): (allele) WBPaper00031859
- rad-51 (DNA repair protein RAD51 homolog): (RNAi) WBPaper00005134
- fcd-2 (FANCD2): (allele) WBPaper00028819

Identifier: WBPhenotype:0001388
Parent terms: is a organism gamma ray response variant; is a organism hypersensitive ionizing radiation
